pyridoxal phosphatase activity
Escherichia coli K-12, Gene Ontology annotations

Catalysis of the reaction: pyridoxal 5'-phosphate + H2O = pyridoxal + phosphate.

Identifier: GO:0033883
Parent terms: is a phosphatase activity
Aspect: molecular function
Evidence codes: EXP inferred from experiment; IDA direct assay; IEA electronic annotation; IMP mutant phenotype

Genes annotated directly (2):
- ybhA (pyridoxal phosphate/fructose-1,6-bisphosphate phosphatase): enables, EXP PMID:15808744; IDA PMID:16990279; IMP PMID:29187681; EXP PMID:39133002; 1 more
- yigL (phosphosugar phosphatase YigL): enables, IDA PMID:16990279; EXP PMID:39133002; IEA
